Organism: Drosophila melanogaster
Source: Alliance of Genome Resources disease annotations
Evidence codes: IEA electronic annotation

Associated genes (1):
- CG11069 (uncharacterized protein): implicated via orthology, IEA based on ABCG5 (Hsa)

Disease: sitosterolemia 2
A sitosterolemia that has material basis in homozygous or compound heterozygous mutation in the ABCG5 gene on chromosome 2p21.
Identifier: DOID:0060983
Synonyms: ABCG5-related condition; STSL2
Parent terms: is a sitosterolemia
